# PMC12016830-crt-2024-667_S3_Table.pdf-9-RFX5_RFX5

Organism: Homo sapiens
Source: Harmonizome dataset Rummagene Transcription Factor Associations 2026
Set type: transcription factor
Association: gene-transcription factor associations from automated text-mining of biomedical literature
Measurement: association by text-mining

Genes (34):
BCL2, BTK, CBL, CIC, DDX3X, DHX9, DPAGT1, ERCC4, FANCA, FANCC, FANCD2, FANCE, FANCG, FANCI, FANCL, FANCM, FGF19, INSRR, KLRC3, LTK, MTAP, MTHFR, NGLY1, OR5B17, PARP1,
PCDHB16, SDHA, SDHB, SETD2, SLX4, SOX2, SOX9, SULT1A1, TMPRSS13

Study: PMC12016830
